# leukocyte adhesion deficiency 3

Organism: Drosophila melanogaster
Source: Alliance of Genome Resources disease annotations
Evidence codes: IEA electronic annotation

A leukocyte adhesion deficiency that is characterized by a defect in beta integrins 1, 2, and 3; which impairs the integrin activation cascade and has material basis in mutation in FERMT3 gene on chromosome 11q12.

Associated genes (2):
- Fit1 (Fermitin 1): implicated via orthology, IEA based on FERMT3 (Hsa), Fermt3 (Mmu)
- Fit2 (Fermitin 2): implicated via orthology, IEA based on FERMT3 (Hsa), Fermt3 (Mmu)

Identifier: DOID:0110912
Synonyms: IADD; integrin activation deficiency disease; LAD1V; LAD1 variant; LAD3; leukocyte adhesion deficiency 1 variant
Parent terms: is a leukocyte adhesion deficiency
